Organism: Drosophila melanogaster
Source: Alliance of Genome Resources curated wild-type expression

Genes expressed here (5):
- Obp19c (Odorant-binding protein 19c): (adult stage, in situ reporter) PMID:11729153
- Obp56b (Odorant-binding protein 56b): (adult stage, in situ reporter) PMID:11729153
- Eaat2 (Excitatory amino acid transporter 2): (adult stage, in situ reporter) PMID:21484805
- Obp56e (Odorant-binding protein 56e): (adult stage, in situ reporter) PMID:11729153
- Gr28b (Gustatory receptor 28b): (adult stage, in situ reporter) PMID:18067151

Structure: dorsal cibarial sense organ
Dorsal-most cibarial sense organ near the upper end of the posterior cibarial plate of the adult pharynx, and innervated by the pharyngeal nerve. It comprises two sensilla (anterior and posterior), each containing three gustatory receptor neurons.
Identifier: FBbt:00004140
Synonyms: DCSO; fulcral organ
Parent terms: is a cibarial sense organ; part of posterior plate of cibarium
